Gene set: Cohesin Loading onto Chromatin
Species: Homo sapiens
Database: Harmonizome dataset Reactome Pathways 2014
Link: http://www.reactome.org/PathwayBrowser/#/R-HSA-2470946
Set type: pathway

Genes (10):
MAU2 NIPBL PDS5A PDS5B RAD21 SMC1A SMC3 STAG1 STAG2 WAPL
